Organism: Danio rerio
Source: FishEnrichr library Phenotype GeneRIF
Set type: genes linked to the term through PubMed papers that mention both

Genes (11):
- pax9 (paired box 9)
- lbx2 (ladybird homeobox 2)
- mmp15a (matrix metallopeptidase 15a)
- pax1b (paired box 1b)
- shox (shox homeobox)
- tbx5a (T-box transcription factor 5a)
- fgf24 (fibroblast growth factor 24)
- galr1a (galanin receptor 1a)
- mmp15b (matrix metallopeptidase 15b)
- tbx5b (T-box transcription factor 5b)
- rnf2 (ring finger protein 2)

Set: embryonic pectoral fin morphogenesis
